# hsa-miR-548m

Organism: Homo sapiens
Source: Harmonizome dataset TargetScan Predicted Conserved microRNA Targets
Set type: microRNA
Association: target gene-microRNA associations predicted using conserved miRNA seed sequences
Measurement: association by computational motif search

Genes (338):
LEPROT, NR2C1, RORA, DICER1, LRRC41, FKTN, ABHD2, IRAK4, SNX6, PCK1, MEIS2, GABPA, MAGI3, MTR, SNURF, MED31, TRPC3, TGFBR1, ITPK1, DCANP1, PPM1H, MCU, SEM1, FRMD4A, CHSY1,
TMEM178B, ZNF770, MAP7, TULP3, TCEAL6, NHLRC2, DDX50, MIMS1, SMNDC1, NRARP, MED21, SLC25A46, CCDC126, ARSB, SNTB2, CCDC43, MRTFB, KIF24, TET3, PAPPA, AFDN, PSEN1, ZNF777, HCN3, EYA4,
MTURN, PTEN, PELI2, CDK6, RAB11FIP1, FAM220A, MARCHF8, CCNG1, FBXO21, TRAF7, BCL11B, CALCR, UBE2E3, TRIB1, CROCC, RBPJ, DDX6, RASAL2, DSCAML1, RARB, CIT, SORT1, KHDRBS1, DDX19B, APPBP2,
API5, FHDC1, CCDC121, DPP10, TPM3, SCAF8, ERLIN1, UBE2Q1, KLF11, RGL1, CHODL, DSCAM, ZKSCAN1, WNK1, DCP2, MAP2, CCDC71, LHX6, CISH, TM7SF3, EGR2, TFAM, CCDC93, ABHD10, AHR,
FTH1, RCC2, HMBOX1, KIF3B, ATF1, PDE5A, BACH2, DPY19L1, CDK13, TBC1D12, GASK1B, COPS3, GPM6A, NOL4L, RBM12, CORO2A, ZHX2, ANKRD13A, HOXA9, PAK2, CSNK1G1, KDM2B, SLC39A8, MPRIP, BTBD7,
ZBTB14, KIAA0408, TBC1D14, SOX9, CDH2, SHQ1, SCMH1, EZR, FZD5, PCNP, DUSP6, ID3, PLXNA4, NFYB, GLIPR2, MEX3D, NDUFS4, CAP1, CYTIP, PICALM, SHISA6, NCOA3, ZBTB44, DLEU7, FKBP4,
PPP1R8, RPS6KA3, MAFK, H2AZ2, ACO1, PTPN11, BTG1, RFX1, SLC25A26, ZMYND11, SRSF10, CELSR3, KLF12, TLNRD1, HNRNPAB, PHF8, CAPRIN1, ATXN7, CEP44, TTC28, STX6, PRRG1, CCNL2, TENT4A, VEZF1,
GRB10, PDCD4, CPEB3, SAMTOR, LRRN2, EGLN1, CLTC, VAPA, SPSB1, ZNF618, MAML3, TRIM39, UBP1, OTULINL, NUDT17, ZEB1, SEC22C, PALD1, NEUROD1, ATP6V1C1, XPR1, PPP1CB, TEAD1, CYRIA, PGR,
RAB10, ILF3, TMEM132B, INTS6, RCN2, TMEM39A, MMAB, ANO4, SMG1, ANKRD6, RGMB, SLC35F1, PTPRD, HEG1, GDNF, MFSD6, RAD9A, COQ4, CLIC5, AAK1, LIMCH1, PLEKHG7, CRTC1, PTER, CD200,
PRP4K, SERTAD2, RABEP1, CYBRD1, PCBP2, TAL1, C11orf58, CHD7, PIGN, NCDN, RAB14, NCOA7, BCL11A, DNAJC6, LRRC8B, ZDHHC2, CPEB2, GALNT16, PPM1E, FEM1C, EPB41L5, FGFR3, TMEM263, SSH2, AJUBA,
ARHGEF12, GK5, NDN, CTDSPL2, TJP1, UBE2W, SOBP, PDSS2, SYNPO, RIMKLB, RANBP2, ZC3H12C, ZBTB9, PHF20, ADAMTS17, AKAP11, JPH3, ARID1A, FAM117B, ELAVL1, AGO1, CELF2, CCBE1, CNOT6L, ZCCHC3,
PAG1, RIOX2, ANKRD28, UNC80, MCL1, AGPS, EPHB2, OPN5, CREB3L2, CYYR1, ZEB2, PAPOLG, TNRC6B, ZNF507, FZD3, MTCL3, KPNA4, RBMS2, AMOTL1, C5orf24, NXPE3, DENND5B, VPS37D, CSRNP3, CTNND1,
CRACD, LINC02898, ZFX, SLC25A36, LRATD1, SNX27, MCTS1, IMPACT, ZNF621, NFIB, SLC7A6, AFF4, TNRC6C, BNC2, NOVA1, CACNA1C, ZNF516, ACVR2B, FRMPD4, TFRC, ENY2, METTL8, DNAL1, NAA50, AQP4,
DGKB, CDON, GATAD2B, CCNT2, NACC2, ANKRD52, DNAJC3, EBF1, ZBTB34, AP3M1, TOM1L2, MBNL3, SLC5A3

Link: http://www.targetscan.org/cgi-bin/targetscan/vert_70/targetscan.cgi?mirg=hsa-miR-548m
